Sertoli-Leydig Cell Tumor
Homo sapiens, DisGeNET, all sources

UMLS: C0206723
Class: Neoplastic Process

Score 0.3 or more (1):
DICER1

Score below 0.1, mostly text-mined (12):
FOXL2, AFP, VIM, AKT1, AR, HSD17B1, INSL3, KRT18, LGALS3, MYOG, STAR, KMT2D
